Set: PGC
Species: Homo sapiens
Database: Harmonizome dataset Pathway Commons Protein-Protein Interactions
Description: progastricsin (pepsinogen C). This gene encodes an aspartic proteinase that belongs to the peptidase family A1. The encoded protein is a digestive enzyme that is produced in the stomach and constitutes a major component of the gastric mucosa. This protein is also secreted into the serum. This protein is synthesized as an inactive zymogen that includes a highly basic prosegment. This enzyme is converted into its active mature form at low pH by sequential cleavage of the prosegment that is carried out by the enzyme itself. Polymorphisms in this gene are associated with susceptibility to gastric cancers. Serum levels of this enzyme are used as a biomarker for certain gastric diseases including Helicobacter pylori related gastritis. Alternate splicing results in multiple transcript variants. A pseudogene of this gene is found on chromosome 1. [provided by RefSeq, Oct 2009] (NCBI Entrez Gene Database, 5225)
Link: http://www.ncbi.nlm.nih.gov/gene/5225
Set type: interacting protein
Association: protein-protein associations from low-throughput or high-throughput protein-protein interaction data
Measurement: association by data aggregation

Genes (4):
- CCNT1 (cyclin T1)
- ATP4A (ATPase H+/K+ transporting subunit alpha)
- ESR1 (estrogen receptor 1)
- CDK9 (cyclin dependent kinase 9)
